Organism: Bos taurus
Source: Gene Ontology annotations
Aspect: biological process
Evidence codes: IEA electronic annotation; ISS sequence or structural similarity

Genes annotated directly (3):
- FCMR (Fc mu receptor): involved in, IEA
- KIT (KIT proto-oncogene, receptor tyrosine kinase): involved in, IEA; ISS
- PIGR (polymeric immunoglobulin receptor): involved in, IEA

Further genes annotated to more specific terms (11):
MYO1G, LCK, FCGR3A, CD247, NR4A3, FCGR1A, FCGR2A, IFNG, FCGR2B, FER, FCER1G

GO term: Fc receptor signaling pathway
The series of molecular signals initiated by the binding of the Fc portion of an immunoglobulin to an Fc receptor on the surface of a target cell, and ending with the regulation of a downstream cellular process, e.g. transcription. The Fc portion of an immunoglobulin is its C-terminal constant region.
Identifier: GO:0038093
Synonyms: Fc receptor signalling pathway
Parent terms: is a immune response-regulating cell surface receptor signaling pathway
Child terms with annotated genes: Fc-gamma receptor signaling pathway (9); Fc-epsilon receptor signaling pathway (4)
